Compound: RILMENIDINE
Species: Homo sapiens
Database: Probes & Drugs

Targets (15):
- LEF: biochemical pActivity 4.5
- CYP1A2 (cytochrome P450 family 1 subfamily A member 2): biochemical pActivity 4.4
- CYP2D6 (cytochrome P450 family 2 subfamily D member 6 (gene/pseudogene)): biochemical pActivity 4.9
- GMNN (geminin DNA replication inhibitor): biochemical pActivity 4.85
- HIF1A (hypoxia inducible factor 1 subunit alpha): biochemical pActivity 4.6
- NISCH (nischarin): agonist; biochemical pActivity 7.18; cellular pActivity 7.9; drug target
- ADRA1A (adrenoceptor alpha 1A): biochemical pActivity 5.22; cellular pActivity 5.47
- CYP3A4 (cytochrome P450 family 3 subfamily A member 4): biochemical pActivity 4.95
- TSHR (thyroid stimulating hormone receptor): biochemical pActivity 4.4
- ADRA2A (adrenoceptor alpha 2A): biochemical pActivity 6.56; cellular pActivity 6.52
- HTR1A (5-hydroxytryptamine receptor 1A): biochemical pActivity 4.69
- ADRA2B (adrenoceptor alpha 2B): biochemical pActivity 6.14; cellular pActivity 7.37
- ADRA2C (adrenoceptor alpha 2C): modulator; biochemical pActivity 6.54; cellular pActivity 7.9
- OPRK1 (opioid receptor kappa 1): biochemical pActivity 5.76
- CYP2C9 (cytochrome P450 family 2 subfamily C member 9): biochemical pActivity 5.0
